Ppp1r16b
Mus musculus, miEAA, miRTarBase mature

microRNAs (14):
mmu-miR-1194, mmu-miR-122-5p, mmu-miR-1943-5p, mmu-miR-1966-5p, mmu-miR-3077-3p, mmu-miR-3471, mmu-miR-3475-3p, mmu-miR-34b-5p, mmu-miR-466d-5p, mmu-miR-466i-5p, mmu-miR-466k, mmu-miR-466l-5p, mmu-miR-5114, mmu-miR-5133
